Organism: Mus musculus
Source: miEAA, GO Annotations indirect mature

microRNAs (62):
mmu-miR-677-5p mmu-miR-483-5p mmu-miR-374c-5p mmu-miR-149-5p mmu-miR-1900 mmu-miR-124-3p mmu-miR-369-3p mmu-miR-494-3p mmu-miR-743b-3p mmu-miR-692 mmu-miR-1306-5p mmu-miR-3082-5p mmu-miR-708-5p mmu-miR-190b-5p mmu-miR-219a-5p mmu-miR-1195 mmu-miR-206-3p mmu-miR-1199-5p mmu-miR-34b-5p mmu-miR-667-3p mmu-miR-132-3p mmu-miR-17-5p mmu-miR-181a-5p mmu-miR-28a-5p mmu-miR-466l-5p
mmu-miR-3089-5p mmu-miR-546 mmu-miR-466k mmu-miR-3966 mmu-miR-190a-5p mmu-miR-15a-5p mmu-miR-466h-3p mmu-miR-466h-5p mmu-miR-5135 mmu-miR-212-3p mmu-miR-694 mmu-miR-669m-5p mmu-miR-139-5p mmu-miR-362-5p mmu-miR-425-5p mmu-miR-340-5p mmu-miR-3968 mmu-miR-188-5p mmu-miR-709 mmu-miR-1954 mmu-miR-136-5p mmu-miR-377-3p mmu-miR-9-5p mmu-miR-3078-5p mmu-miR-466n-5p
mmu-miR-665-3p mmu-miR-3105-5p mmu-miR-743a-3p mmu-miR-466d-5p mmu-miR-466j mmu-miR-466i-5p mmu-miR-297a-5p mmu-miR-466m-5p mmu-miR-764-5p mmu-miR-1929-5p mmu-miR-298-5p mmu-miR-3102-5p

microRNA set: very long-chain fatty acid biosynthetic process (GO:0042761)
